Organism: Homo sapiens
Source: Rat Genome Database disease ontology annotations
Evidence codes: IAGP association of genotype and phenotype

Genes annotated directly (2):
- HBA1: IAGP from OMIM; IAGP from ClinVar PMID:12403490; IAGP from ClinVar PMID:25741868
- HBA2: IAGP from OMIM; IAGP from ClinVar PMID:11410420; IAGP from ClinVar PMID:15921163; 2 more

Disease: hemoglobin H disease
An alpha thalassemia that has material basis in contiguous gene deletion of the hemoglobin alpha-1 (HBA1) and alpha-2 (HBA2) genes on one chromosome 16, and a defect, deletional or nondeletional, in either HBA1 or HBA2 on the other.
Identifier: DOID:0110031
Synonyms: alpha thalassemia, haemoglobin H type; alpha thalassemia, hemoglobin H type; alpha-thalassemia intermedia; haemoglobin H disease; haemoglobin H disease, deletional; HBH
Parent terms: is a alpha thalassemia
